# central nervous system (part 4 of 4)

Organism: Danio rerio
Source: Alliance of Genome Resources curated wild-type expression
Aspect: zebrafish anatomy
Further genes annotated only to more specific terms: 5321

The brain and spinal cord.

Genes expressed here, continued:
- kirrel1a (kirre like nephrin family adhesion molecule 1a): (Segmentation:26+ somites, RNA in situ); (Pharyngula:Prim-25, RNA in situ); 4 more
- cenpw: (Pharyngula:Prim-25, RNA in situ) PMID:21838932
- tmem59l: (Segmentation:26+ somites, RNA in situ); (Pharyngula:Prim-15, RNA in situ); 5 more
- phyhiplb: (Pharyngula:Prim-25, RNA in situ); (Hatching:Long-pec, RNA in situ); 2 more
- septin3: (Pharyngula:Prim-15, RNA in situ); (Pharyngula:Prim-5, RNA in situ); 5 more
- fstl1a: (Pharyngula:Prim-5, RNA in situ); (Pharyngula:Prim-25, RNA in situ); 1 more
- znf710a: (Pharyngula:Prim-25, RNA in situ); (Pharyngula:Prim-15, RNA in situ); 6 more
- dync2li1: (Larval:Protruding-mouth, RNA in situ) PMID:19474410
- dlgap1a: (Hatching:Long-pec, RNA in situ); (Segmentation:26+ somites, RNA in situ); 5 more
- sox4b: (Pharyngula:High-pec, RNA in situ); (Hatching:Long-pec, RNA in situ)
- fzd6 (frizzled class receptor 6): (Pharyngula:Prim-15, RNA in situ) PMID:23349976
- diabloa (diablo, IAP-binding mitochondrial protein a): (Hatching:Long-pec, RNA in situ); (Pharyngula:High-pec, RNA in situ)
- bhlhe22: (Pharyngula:Prim-5, RNA in situ)
- nrsn1: (Segmentation:20-25 somites, RNA in situ); (Segmentation:26+ somites, RNA in situ); 5 more
- olig2: (Pharyngula:Prim-15, RNA in situ) PMID:27626680; (Larval:Day 4, RNA in situ) PMID:40653029
- macroh2a2: (Hatching:Long-pec, RNA in situ); (Segmentation:26+ somites, RNA in situ); 5 more
- hnrnpk (heterogeneous nuclear ribonucleoprotein K): (Pharyngula:Prim-5, RNA in situ)
- sncb: (Hatching:Long-pec, RNA in situ); (Larval:Day 5, RNA in situ); 1 more
- ical1: (Pharyngula:Prim-5, RNA in situ); (Segmentation:26+ somites, RNA in situ); 5 more
- sbno2a: (Segmentation:5-9 somites, RNA in situ) PMID:20503374
- msx3: (Larval:Day 5, RNA in situ); (Hatching:Long-pec, RNA in situ); 7 more
- zdhhc8b: (Pharyngula:Prim-25, RNA in situ); (Pharyngula:Prim-15, RNA in situ); 2 more
- fign: (Pharyngula:Prim-5, RNA in situ); (Pharyngula:Prim-15, RNA in situ); 3 more
- cnr1: (Hatching:Long-pec, RNA in situ) PMID:26884397; (Larval:Protruding-mouth, RNA in situ) PMID:26884397; 1 more
- ppp3cca (protein phosphatase 3, catalytic subunit, gamma isozyme, a): (Hatching:Long-pec, RNA in situ); (Pharyngula:High-pec, RNA in situ)
- chd7: (Larval:Day 4, RNA in situ) PMID:29353058; (Pharyngula:Prim-5, RNA in situ) PMID:29353058; 2 more
- pdlim2: (Pharyngula:Prim-5, RNA in situ) PMID:17045553; (Pharyngula:Prim-15, RNA in situ) PMID:17045553
- tspan5a (tetraspanin 5a): (Segmentation:26+ somites, RNA in situ); (Hatching:Long-pec, RNA in situ); 6 more
- dscc1 (DNA replication and sister chromatid cohesion 1): (Pharyngula:Prim-25, RNA in situ); (Segmentation:14-19 somites, RNA in situ); 4 more
- rhbdl3: (Segmentation:20-25 somites, RNA in situ); (Pharyngula:Prim-25, RNA in situ); 3 more
- chd4a (chromodomain helicase DNA binding protein 4a): (Pharyngula:Prim-5, RNA in situ) PMID:24779377
- rusc2: (Pharyngula:Prim-15, RNA in situ); (Pharyngula:Prim-25, RNA in situ)
- ndst3: (Segmentation:5-9 somites, RNA in situ) PMID:36503154
- akap12b: (Segmentation:14-19 somites, RNA in situ)
- bcat1: (Hatching:Long-pec, RNA in situ); (Pharyngula:Prim-15, RNA in situ); 2 more
- nr5a1b: (Pharyngula:Prim-5, RNA in situ) PMID:15725073
- zbtb16a: (Segmentation:20-25 somites, RNA in situ); (Segmentation:14-19 somites, RNA in situ); 4 more
- dmrta2: (Segmentation:26+ somites, RNA in situ) PMID:15474464
- msx1a: (Pharyngula:Prim-15, RNA in situ) PMID:25131448
- sulf2b: (Pharyngula:Prim-5, RNA in situ) PMID:16888327
- hat1: (Segmentation:20-25 somites, RNA in situ); (Segmentation:26+ somites, RNA in situ); 3 more
- hmgb1a: (Pharyngula:Prim-25, RNA in situ); (Segmentation:20-25 somites, RNA in situ); 5 more
- wu:fq38g07: (Hatching:Long-pec, RNA in situ); (Pharyngula:Prim-25, RNA in situ); 2 more
- mta3: (Segmentation:14-19 somites, RNA in situ) PMID:19864643; (Pharyngula:Prim-5, RNA in situ) PMID:19864643; 1 more
- gapdhs: (Hatching:Long-pec, RNA in situ); (Segmentation:20-25 somites, RNA in situ); 7 more
- cacng2a: (Pharyngula:Prim-25, RNA in situ); (Pharyngula:Prim-15, RNA in situ); 5 more
- lbx1a: (Hatching:Long-pec, RNA in situ) PMID:21787766; (Segmentation:20-25 somites, RNA in situ) PMID:21787766
- nova2: (Pharyngula:Prim-25, RNA in situ); (Pharyngula:Prim-15, RNA in situ); 6 more
- acvr2ba: (Pharyngula:Prim-5, RNA in situ); (Pharyngula:Prim-25, RNA in situ); 5 more
- si:dkeyp-72g9.4: (Hatching:Long-pec, RNA in situ); (Pharyngula:High-pec, RNA in situ)
- atcaya: (Pharyngula:Prim-5, RNA in situ); (Segmentation:20-25 somites, RNA in situ)
- stk38l: (Larval:Day 5, RNA in situ); (Pharyngula:Prim-25, RNA in situ); 6 more
- nipblb: (Pharyngula:Prim-5, RNA in situ) PMID:24136230; (Pharyngula:Prim-5, RNA in situ) PMID:26206533
- cnrip1a: (Pharyngula:Prim-15, RNA in situ); (Pharyngula:High-pec, RNA in situ); 2 more
- dut (deoxyuridine triphosphatase): (Pharyngula:Prim-15, RNA in situ); (Pharyngula:Prim-25, RNA in situ); 6 more
- nsd2: (Segmentation:26+ somites, RNA in situ); (Pharyngula:Prim-5, RNA in situ); 3 more
- puf60b: (Pharyngula:Prim-5, RNA in situ)
- pafah1b1a: (Pharyngula:Prim-5, RNA in situ) PMID:19822223
- elavl3: (Segmentation:14-19 somites, RNA in situ) PMID:18572157; (Hatching:Long-pec, RNA in situ) PMID:16487754; 4 more
- tyms: (Pharyngula:Prim-25, RNA in situ); (Segmentation:26+ somites, RNA in situ); 4 more
- ripor2: (Pharyngula:Prim-5, RNA in situ) PMID:24687993
- dennd5b: (Gastrula:Bud, RNA in situ) PMID:40996562; (Segmentation:5-9 somites, RNA in situ) PMID:40996562
- prox3: (Hatching:Long-pec, RNA in situ) PMID:20976189; (Segmentation:10-13 somites, RNA in situ) PMID:20976189; 3 more
- rps2: (Pharyngula:Prim-25, RNA in situ); (Larval:Day 5, RNA in situ)
- phox2a: (Segmentation:14-19 somites, RNA in situ) PMID:18572157; (Pharyngula:Prim-5, RNA in situ) PMID:18572157
- neurod4: (Pharyngula:High-pec, RNA in situ); (Hatching:Long-pec, RNA in situ); 1 more
- sec24d (SEC24 homolog D, COPII coat complex component): (Segmentation:5-9 somites, RNA in situ) PMID:20442775
- ldhba: (Hatching:Long-pec, RNA in situ); (Pharyngula:Prim-15, RNA in situ); 2 more
- tbx5a: (Pharyngula:Prim-5, RNA in situ) PMID:21787766; (Hatching:Long-pec, RNA in situ) PMID:21787766
- cd82a: (Segmentation:20-25 somites, RNA in situ); (Hatching:Long-pec, RNA in situ); 5 more
- stx1b: (Segmentation:26+ somites, RNA in situ); (Pharyngula:Prim-25, RNA in situ); 5 more
- si:ch211-251b21.1 (si:ch211-251b21.1): (Larval:Protruding-mouth, RNA in situ); (Larval:Day 5, RNA in situ); 2 more
- slc30a1a: (Pharyngula:Prim-5, RNA in situ) PMID:32199393
- slc40a1: (Pharyngula:Prim-5, RNA in situ); (Segmentation:26+ somites, RNA in situ); 3 more
- nap1l1 (nucleosome assembly protein 1-like 1): (Segmentation:26+ somites, RNA in situ); (Hatching:Long-pec, RNA in situ); 5 more
- plscr3b: (Pharyngula:Prim-5, RNA in situ); (Segmentation:14-19 somites, RNA in situ)
- ccndx: (Segmentation:14-19 somites, RNA in situ); (Pharyngula:Prim-15, RNA in situ); 4 more
- bokb: (Hatching:Long-pec, RNA in situ); (Pharyngula:High-pec, RNA in situ)
- slc16a2: (Hatching:Long-pec, RNA in situ) PMID:23161551; (Pharyngula:Prim-5, RNA in situ) PMID:23161551
- kif5aa: (Hatching:Long-pec, RNA in situ) PMID:23684767; (Larval:Day 4, RNA in situ) PMID:23684767
- nrn1a: (Pharyngula:High-pec, RNA in situ); (Larval:Day 5, RNA in situ); 1 more
- fundc1 (FUN14 domain containing 1): (Hatching:Long-pec, RNA in situ); (Pharyngula:Prim-25, RNA in situ); 2 more
- palm1b: (Pharyngula:High-pec, RNA in situ); (Pharyngula:Prim-25, RNA in situ); 2 more
- her8a: (Gastrula:Bud, RNA in situ) PMID:23342113; (Segmentation:26+ somites, RNA in situ); 6 more
- ap1s1: (Hatching:Long-pec, RNA in situ); (Pharyngula:High-pec, RNA in situ)
- pdia8: (Pharyngula:Prim-25, RNA in situ); (Pharyngula:High-pec, RNA in situ); 2 more
- snip1 (Smad nuclear interacting protein): (Pharyngula:Prim-5, RNA in situ) PMID:29969449
- hoxc4a: (Segmentation:14-19 somites, RNA in situ)
- ikzf1: (Larval:Days 7-13, RNA in situ) PMID:16888008
- rassf1 (Ras association domain family member 1): (Segmentation:20-25 somites, RNA in situ); (Pharyngula:Prim-5, RNA in situ); 6 more
- csmd1a: (Pharyngula:High-pec, RNA in situ); (Pharyngula:Prim-5, RNA in situ); 5 more
- sdf2l1: (Segmentation:26+ somites, RNA in situ); (Pharyngula:Prim-5, RNA in situ); 3 more
- itm2ca: (Segmentation:20-25 somites, RNA in situ); (Pharyngula:Prim-15, RNA in situ); 3 more
- epas1b: (Pharyngula:Prim-5, RNA in situ) PMID:21546908
- otx2b: (Pharyngula:Prim-25, RNA in situ) PMID:24516585; (Larval:Protruding-mouth, RNA in situ) PMID:24516585; 2 more
- glulb: (Pharyngula:Prim-5, RNA in situ) PMID:30199544
- btbd6b: (Hatching:Long-pec, RNA in situ); (Pharyngula:High-pec, RNA in situ)
- syn1 (synapsin I): (Gastrula:Bud, RNA in situ) PMID:25239370
- hoxb3a: (Segmentation:5-9 somites, RNA in situ) PMID:9425135; (Segmentation:1-4 somites, RNA in situ) PMID:9425135
- znrf1: (Hatching:Long-pec, RNA in situ); (Pharyngula:High-pec, RNA in situ); 2 more
- ncoa1: (Pharyngula:Prim-25, RNA in situ); (Segmentation:26+ somites, RNA in situ); 5 more
- rasgef1ba (RasGEF domain family, member 1Ba): (Pharyngula:High-pec, RNA in situ); (Hatching:Long-pec, RNA in situ); 5 more
- id1: (Segmentation:26+ somites, RNA in situ); (Pharyngula:Prim-15, RNA in situ); 7 more
- hoxb8a: (Segmentation:10-13 somites, RNA in situ) PMID:13679919
- aspm: (Segmentation:14-19 somites, RNA in situ) PMID:21620798; (Pharyngula:Prim-5, RNA in situ) PMID:21620798
- pou6f1: (Hatching:Long-pec, RNA in situ) PMID:30444277; (Pharyngula:Prim-5, RNA in situ) PMID:30444277; 1 more
- atp6ap2: (Pharyngula:High-pec, RNA in situ); (Pharyngula:Prim-5, RNA in situ); 5 more
- rrm2: (Pharyngula:Prim-5, RNA in situ); (Segmentation:20-25 somites, RNA in situ); 2 more
- gpt2: (Pharyngula:Prim-5, RNA in situ); (Segmentation:20-25 somites, RNA in situ); 1 more
- rarab (retinoic acid receptor, alpha b): (Hatching:Long-pec, RNA in situ); (Hatching:Long-pec, RNA in situ) PMID:21787766; 9 more
- gpm6aa: (Pharyngula:Prim-5, RNA in situ) PMID:16289898
- foxe1: (Segmentation:1-4 somites, RNA in situ) PMID:25652407
- cox4i2: (Hatching:Long-pec, RNA in situ); (Pharyngula:High-pec, RNA in situ)
- dtl: (Segmentation:26+ somites, RNA in situ); (Segmentation:20-25 somites, RNA in situ); 2 more
- skib (SKI proto-oncogene b): (Pharyngula:Prim-5, RNA in situ) PMID:18202183
- ip6k2a: (Pharyngula:Prim-15, RNA in situ); (Pharyngula:High-pec, RNA in situ); 3 more
- b3galt2: (Pharyngula:Prim-5, RNA in situ); (Pharyngula:High-pec, RNA in situ); 5 more
- psen2: (Pharyngula:Prim-5, RNA in situ) PMID:12424519
- si:ch211-260e23.7: (Pharyngula:Prim-5, RNA in situ) PMID:33425903; (Larval:Protruding-mouth, RNA in situ) PMID:33425903; 1 more
- ndrg3b: (Larval:Day 5, RNA in situ)
- diras1a: (Hatching:Long-pec, RNA in situ); (Larval:Day 5, RNA in situ); 3 more
- slc2a9l2: (Larval:Protruding-mouth, RNA in situ) PMID:19458281
- alcama: (Hatching:Long-pec, immunohistochemistry) PMID:18665394
- tcf7l1a: (Segmentation:14-19 somites, RNA in situ); (Pharyngula:Prim-5, RNA in situ); 2 more
- atp6v0d1: (Pharyngula:High-pec, RNA in situ); (Hatching:Long-pec, RNA in situ)
- neurod1: (Pharyngula:Prim-5, RNA in situ) PMID:25959397
- coro1b: (Pharyngula:Prim-25, RNA in situ); (Pharyngula:High-pec, RNA in situ); 2 more
- pabpc1a: (Pharyngula:Prim-25, RNA in situ); (Hatching:Long-pec, RNA in situ); 1 more
- robo2: (Pharyngula:Prim-25, RNA in situ); (Pharyngula:High-pec, RNA in situ); 2 more
- kcnd3: (Pharyngula:Prim-25, RNA in situ); (Pharyngula:Prim-15, RNA in situ)
- depdc1: (Segmentation:20-25 somites, RNA in situ); (Pharyngula:Prim-25, RNA in situ); 3 more
- wfs1a: (Larval:Protruding-mouth, RNA in situ) PMID:36527091; (Hatching:Long-pec, RNA in situ) PMID:36527091; 1 more
- ret: (Pharyngula:Prim-15, RNA in situ) PMID:15817223; (Segmentation:26+ somites, RNA in situ) PMID:10769233
- hnrnpl: (Segmentation:14-19 somites, RNA in situ)
- rims2a: (Segmentation:26+ somites, RNA in situ); (Pharyngula:Prim-5, RNA in situ); 6 more
- lrrtm4l1: (Pharyngula:Prim-5, RNA in situ) PMID:20935258
- oprd1a: (Hatching:Long-pec, immunohistochemistry) PMID:29301275
- cldn5a: (Pharyngula:Prim-5, RNA in situ); (Hatching:Long-pec, RNA in situ); 5 more
- syn2a: (Gastrula:Bud, RNA in situ) PMID:25239370
- galcb: (Segmentation:20-25 somites, RNA in situ) PMID:24463171; (Segmentation:14-19 somites, RNA in situ) PMID:24463171
- gon4lb: (Pharyngula:Prim-5, RNA in situ) PMID:32848183
- gli2a: (Pharyngula:High-pec, RNA in situ); (Pharyngula:Prim-25, RNA in situ); 3 more
- robo3: (Segmentation:20-25 somites, RNA in situ); (Segmentation:26+ somites, RNA in situ); 3 more
- rbmx2: (Pharyngula:Prim-5, RNA in situ) PMID:29969449
- slc2a12: (Larval:Protruding-mouth, RNA in situ) PMID:19458281
- vangl2: (Larval:Day 5, RNA in situ) PMID:27571019
- rtn1a: (Larval:Day 5, RNA in situ); (Pharyngula:Prim-15, RNA in situ); 6 more
- loxl3b: (Pharyngula:Prim-25, RNA in situ); (Pharyngula:High-pec, RNA in situ); 5 more
- satb1a: (Hatching:Long-pec, RNA in situ); (Pharyngula:High-pec, RNA in situ)
- dab2: (Hatching:Long-pec, RNA in situ) PMID:16638803
- atp2b1a: (Pharyngula:High-pec, RNA in situ); (Hatching:Long-pec, RNA in situ)
- kars1: (Pharyngula:Prim-5, RNA in situ) PMID:34172899
- kcnk3b (potassium two pore domain channel subfamily K member 3b): (Larval:Protruding-mouth, RNA in situ) PMID:24374141
- cirbpa: (Pharyngula:Prim-5, RNA in situ); (Pharyngula:Prim-25, RNA in situ); 3 more
- hes1: (Segmentation:20-25 somites, RNA in situ); (Pharyngula:Prim-25, RNA in situ); 6 more
- mboat2b: (Pharyngula:Prim-25, RNA in situ); (Pharyngula:Prim-5, RNA in situ); 5 more
- hells: (Pharyngula:Prim-25, RNA in situ); (Pharyngula:Prim-15, RNA in situ); 4 more
- nrarpb: (Pharyngula:Prim-15, RNA in situ); (Pharyngula:Prim-5, RNA in situ); 6 more
- ralbp1: (Segmentation:26+ somites, RNA in situ); (Segmentation:20-25 somites, RNA in situ); 5 more
- im:7140566: (Pharyngula:Prim-15, RNA in situ); (Pharyngula:Prim-25, RNA in situ); 2 more
- im:7152781: (Pharyngula:Prim-25, RNA in situ); (Segmentation:26+ somites, RNA in situ); 5 more
- zswim5: (Segmentation:26+ somites, RNA in situ); (Pharyngula:Prim-15, RNA in situ); 6 more
- hes6: (Pharyngula:Prim-15, RNA in situ); (Pharyngula:High-pec, RNA in situ); 5 more
- hhip: (Pharyngula:Prim-5, RNA in situ) PMID:28887318
- lef1: (Pharyngula:Prim-5, RNA in situ) PMID:19946145
- bicra: (Segmentation:20-25 somites, RNA in situ); (Segmentation:26+ somites, RNA in situ); 1 more
- im:7152092: (Pharyngula:Prim-15, RNA in situ); (Hatching:Long-pec, RNA in situ); 5 more
- ntn1b: (Segmentation:14-19 somites, RNA in situ) PMID:12702646
- sb:eu956: (Segmentation:14-19 somites, RNA in situ); (Segmentation:26+ somites, RNA in situ); 2 more
- wu:fb16e05: (Pharyngula:Prim-25, RNA in situ); (Segmentation:14-19 somites, RNA in situ); 1 more
- rgmb: (Segmentation:20-25 somites, RNA in situ); (Segmentation:26+ somites, RNA in situ); 1 more
- nefla: (Hatching:Long-pec, RNA in situ) PMID:30569449
- otpb: (Segmentation:5-9 somites, RNA in situ) PMID:17074092
- dlx2a: (Pharyngula:Prim-15, RNA in situ) PMID:22937139
- tubb4ba: (Segmentation:26+ somites, RNA in situ); (Pharyngula:Prim-5, RNA in situ); 6 more
- fabp7a: (Pharyngula:High-pec, RNA in situ); (Hatching:Long-pec, RNA in situ)
- lrpprc: (Hatching:Long-pec, RNA in situ); (Pharyngula:High-pec, RNA in situ)
- cadps2: (Pharyngula:High-pec, RNA in situ); (Hatching:Long-pec, RNA in situ)
- shdb (Src homology 2 domain containing transforming protein D, b): (Segmentation:14-19 somites, RNA in situ)
- wnt11 (wingless-type MMTV integration site family, member 11): (Pharyngula:Prim-5, RNA in situ)
- hoxb10a: (Pharyngula:Prim-5, RNA in situ) PMID:21787766
- robo4: (Segmentation:14-19 somites, RNA in situ)
- im:7140827: (Pharyngula:Prim-15, RNA in situ); (Pharyngula:High-pec, RNA in situ); 2 more
- her4.1: (Hatching:Long-pec, RNA in situ) PMID:32703943; (Hatching:Long-pec, RNA in situ); 7 more
- ctsf: (Hatching:Long-pec, RNA in situ); (Pharyngula:High-pec, RNA in situ)
- gpc1a: (Segmentation:1-4 somites, RNA in situ) PMID:24244720
- hoxb4a: (Segmentation:10-13 somites, RNA in situ) PMID:13679919
- ptgr1.1: (Pharyngula:High-pec, RNA in situ); (Pharyngula:Prim-15, RNA in situ); 2 more
- pdlim3b: (Larval:Day 4, RNA in situ) PMID:17045553
- cdc6: (Pharyngula:Prim-5, RNA in situ) PMID:28985365
- tnikb: (Segmentation:26+ somites, RNA in situ); (Pharyngula:Prim-25, RNA in situ); 5 more
- tnika: (Hatching:Long-pec, RNA in situ); (Segmentation:26+ somites, RNA in situ); 6 more
- cdr2l: (Pharyngula:Prim-25, RNA in situ); (Hatching:Long-pec, RNA in situ); 2 more
- sh3bgr: (Segmentation:14-19 somites, RNA in situ) PMID:27233781; (Pharyngula:Prim-5, RNA in situ) PMID:27233781
- dkc1: (Segmentation:20-25 somites, RNA in situ) PMID:32554502
- arhgef11: (Pharyngula:Prim-5, RNA in situ) PMID:17267448
- sh3gl2a: (Larval:Day 5, RNA in situ)
- syn3: (Segmentation:20-25 somites, RNA in situ) PMID:25239370; (Gastrula:Bud, RNA in situ) PMID:25239370; 1 more
- cln3: (Pharyngula:Prim-5, RNA in situ) PMID:27327661
- efnb3b: (Pharyngula:High-pec, RNA in situ); (Hatching:Long-pec, RNA in situ)
- gabra1 (gamma-aminobutyric acid type A receptor subunit alpha1): (Segmentation:14-19 somites, RNA in situ) PMID:30324621; (Pharyngula:Prim-15, RNA in situ) PMID:30324621; 2 more
- piwil1: (Pharyngula:Prim-5, RNA in situ) PMID:14516689
- pank2: (Hatching:Long-pec, RNA in situ) PMID:26476142; (Pharyngula:Prim-5, RNA in situ) PMID:26476142
- slc2a8: (Larval:Protruding-mouth, RNA in situ) PMID:19458281
- scube2: (Segmentation:5-9 somites, RNA in situ) PMID:16888327
- pcyt2: (Segmentation:26+ somites, RNA in situ); (Pharyngula:High-pec, RNA in situ); 5 more
- kif5ab: (Larval:Day 4, RNA in situ) PMID:23684767; (Hatching:Long-pec, RNA in situ) PMID:23684767
- rbp5: (Pharyngula:High-pec, RNA in situ); (Pharyngula:Prim-25, RNA in situ); 6 more
- dynll2a: (Pharyngula:High-pec, RNA in situ); (Segmentation:20-25 somites, RNA in situ); 5 more
- im:7160421: (Pharyngula:Prim-5, RNA in situ); (Segmentation:20-25 somites, RNA in situ); 2 more
- fancm: (Segmentation:14-19 somites, RNA in situ) PMID:19101574; (Pharyngula:Prim-5, RNA in situ) PMID:19101574
- pip4k2aa: (Hatching:Long-pec, RNA in situ) PMID:23542014; (Pharyngula:Prim-5, RNA in situ) PMID:23542014
- gad1b: (Pharyngula:High-pec, RNA in situ); (Pharyngula:Prim-5, RNA in situ) PMID:30003105; 1 more
- ahcyl2b: (Pharyngula:High-pec, RNA in situ); (Hatching:Long-pec, RNA in situ)
- calm2a: (Hatching:Long-pec, RNA in situ); (Pharyngula:High-pec, RNA in situ)
- im:7138733: (Pharyngula:Prim-15, RNA in situ); (Pharyngula:Prim-25, RNA in situ); 5 more
- chd4b (chromodomain helicase DNA binding protein 4b): (Pharyngula:Prim-5, RNA in situ) PMID:24779377
- atp2b3a: (Pharyngula:Prim-25, RNA in situ); (Hatching:Long-pec, RNA in situ); 5 more
- myt1b: (Pharyngula:Prim-5, RNA in situ) PMID:28327131
- sulf2a: (Segmentation:14-19 somites, RNA in situ)
- nup133: (Hatching:Long-pec, RNA in situ) PMID:30427554; (Pharyngula:Prim-5, RNA in situ) PMID:30894603; 1 more
- pdia6: (Hatching:Long-pec, RNA in situ); (Pharyngula:High-pec, RNA in situ)
- metrnla: (Hatching:Long-pec, RNA in situ); (Pharyngula:High-pec, RNA in situ)
- add1: (Pharyngula:High-pec, RNA in situ); (Larval:Day 5, RNA in situ); 5 more
- robo1: (Pharyngula:Prim-15, RNA in situ) PMID:25490391
- mynn: (Pharyngula:Prim-5, RNA in situ) PMID:35712083; (Pharyngula:Prim-25, RNA in situ) PMID:35712083
- sb:cb963: (Pharyngula:Prim-15, RNA in situ); (Pharyngula:Prim-25, RNA in situ); 2 more
- gria2a: (Pharyngula:Prim-5, RNA in situ); (Pharyngula:High-pec, RNA in situ); 5 more
- golga7ba (golgin A7 family, member Ba): (Segmentation:26+ somites, RNA in situ); (Pharyngula:Prim-5, RNA in situ); 1 more
- tmem163b: (Pharyngula:Prim-5, RNA in situ) PMID:35455965
- th: (Larval:Day 5, RNA in situ) PMID:16499899; (Larval:Protruding-mouth, RNA in situ) PMID:20729629; 1 more
- zfhx3a: (Segmentation:26+ somites, RNA in situ); (Pharyngula:High-pec, RNA in situ); 5 more
- acss1: (Segmentation:20-25 somites, RNA in situ); (Segmentation:26+ somites, RNA in situ); 2 more
- boc: (Larval:Day 5, RNA in situ) PMID:21115611; (Hatching:Long-pec, RNA in situ) PMID:37390228
- skp2: (Segmentation:14-19 somites, RNA in situ); (Segmentation:20-25 somites, RNA in situ); 2 more
- cdh2 (cadherin 2, type 1, N-cadherin (neuronal)): (Pharyngula:Prim-5, RNA in situ) PMID:18572157
- col7a1l: (Pharyngula:Prim-25, RNA in situ); (Segmentation:20-25 somites, RNA in situ); 4 more
- syt11a: (Larval:Day 5, RNA in situ); (Pharyngula:High-pec, RNA in situ); 1 more
- fignl1: (Pharyngula:Prim-5, RNA in situ) PMID:31541015
- pik3ip1 (phosphoinositide-3-kinase interacting protein 1): (Larval:Day 5, RNA in situ); (Pharyngula:High-pec, RNA in situ); 1 more
- pdcl: (Pharyngula:Prim-5, RNA in situ); (Pharyngula:Prim-25, RNA in situ); 5 more
- lrrc4ca: (Pharyngula:Prim-25, RNA in situ); (Hatching:Long-pec, RNA in situ); 2 more
- cad: (Pharyngula:Prim-15, RNA in situ) PMID:25294789; (Pharyngula:Prim-15, RNA in situ); 2 more
- bcl7a: (Pharyngula:High-pec, RNA in situ); (Hatching:Long-pec, RNA in situ)
- cacna1c: (Hatching:Long-pec, RNA in situ) PMID:11702785
- bud13: (Pharyngula:Prim-5, RNA in situ) PMID:29969449
- ank2b: (Pharyngula:Prim-5, RNA in situ); (Segmentation:20-25 somites, RNA in situ); 6 more
- zgc:64051: (Pharyngula:Prim-25, RNA in situ); (Segmentation:14-19 somites, RNA in situ); 4 more
- mfge8a: (Pharyngula:High-pec, RNA in situ); (Hatching:Long-pec, RNA in situ); 1 more
- ndrg2: (Pharyngula:High-pec, RNA in situ); (Larval:Protruding-mouth, RNA in situ) PMID:37373150; 3 more
- ptmaa: (Hatching:Long-pec, RNA in situ); (Pharyngula:Prim-15, RNA in situ); 6 more
- snrnp70: (Pharyngula:Prim-5, immunohistochemistry) PMID:28392072
- oxr1a: (Pharyngula:Prim-25, RNA in situ) PMID:36130215; (Pharyngula:Prim-5, RNA in situ) PMID:23567754; 2 more
- rln3b: (Segmentation:14-19 somites, RNA in situ) PMID:19780785; (Pharyngula:Prim-5, RNA in situ) PMID:19780785
- kita: (Hatching:Pec-fin, RNA in situ) PMID:25490391
- hoxb6b: (Segmentation:10-13 somites, RNA in situ) PMID:13679919
- chaf1a: (Pharyngula:High-pec, RNA in situ); (Segmentation:20-25 somites, RNA in situ); 6 more
- greb1: (Segmentation:14-19 somites, RNA in situ); (Pharyngula:Prim-5, RNA in situ) PMID:28606834; 3 more
- mfsd2aa (MFSD2 lysolipid transporter A, lysophospholipid a): (Pharyngula:Prim-5, RNA in situ) PMID:26005868; (Larval:Day 4, RNA in situ) PMID:26005868; 1 more
- sb:cb1042: (Hatching:Long-pec, RNA in situ); (Pharyngula:Prim-15, RNA in situ); 2 more
- txnipa: (Pharyngula:High-pec, RNA in situ); (Hatching:Long-pec, RNA in situ)
- lingo1a: (Larval:Protruding-mouth, RNA in situ) PMID:24262204; (Hatching:Long-pec, RNA in situ) PMID:24262204; 3 more
- trim36: (Pharyngula:Prim-15, RNA in situ); (Pharyngula:High-pec, RNA in situ); 5 more
- mbd3b: (Hatching:Long-pec, RNA in situ); (Pharyngula:Prim-5, RNA in situ); 6 more
- lysmd2 (LysM, putative peptidoglycan-binding, domain containing 2): (Larval:Protruding-mouth, RNA in situ) PMID:23567754; (Larval:Day 5, RNA in situ) PMID:23567754; 2 more
- vldlr: (Segmentation:20-25 somites, RNA in situ); (Pharyngula:Prim-15, RNA in situ); 6 more
- strbp: (Pharyngula:Prim-25, RNA in situ); (Pharyngula:Prim-15, RNA in situ); 2 more
- igsf9b: (Segmentation:20-25 somites, RNA in situ); (Pharyngula:Prim-15, RNA in situ); 4 more
- dchs1b: (Segmentation:26+ somites, RNA in situ); (Segmentation:20-25 somites, RNA in situ); 5 more
- sb:cb784: (Pharyngula:High-pec, RNA in situ); (Hatching:Long-pec, RNA in situ); 2 more
- sh3bgrl2 (SH3 domain binding glutamate-rich protein like 2): (Segmentation:14-19 somites, RNA in situ) PMID:27233781; (Pharyngula:Prim-5, RNA in situ) PMID:27233781
- mych: (Pharyngula:Prim-5, RNA in situ) PMID:24643012
- nrarpa: (Pharyngula:Prim-5, RNA in situ) PMID:19154719
- hey1: (Hatching:Long-pec, RNA in situ); (Pharyngula:High-pec, RNA in situ)
- atp6v1d: (Segmentation:26+ somites, RNA in situ); (Pharyngula:Prim-15, RNA in situ); 3 more
- mpi: (Pharyngula:High-pec, RNA in situ); (Hatching:Long-pec, RNA in situ)
- cdkn1bb: (Hatching:Long-pec, RNA in situ); (Pharyngula:Prim-5, RNA in situ) PMID:23902762; 1 more
- st8sia6: (Pharyngula:Prim-25, RNA in situ) PMID:30709055; (Segmentation:10-13 somites, RNA in situ) PMID:30709055
- gle1: (Hatching:Long-pec, RNA in situ) PMID:22357925; (Larval:Protruding-mouth, RNA in situ) PMID:22357925
- kcnk3a: (Larval:Protruding-mouth, RNA in situ) PMID:24374141
- tfap2b: (Segmentation:14-19 somites, RNA in situ)
- il17rd: (Pharyngula:Prim-15, RNA in situ); (Pharyngula:Prim-5, RNA in situ); 3 more
- cdk5: (Segmentation:5-9 somites, RNA in situ) PMID:22898304
- atp6v1c1b: (Pharyngula:High-pec, RNA in situ); (Pharyngula:Prim-5, RNA in situ); 5 more
- lrrtm1: (Pharyngula:Prim-5, RNA in situ) PMID:20935258
- hmx3a: (Pharyngula:Prim-5, RNA in situ) PMID:21915332
- sipa1l1: (Segmentation:14-19 somites, RNA in situ); (Pharyngula:Prim-5, RNA in situ); 4 more
- sox21a: (Segmentation:20-25 somites, RNA in situ) PMID:22387845; (Pharyngula:Prim-15, RNA in situ) PMID:22387845; 1 more
- rabl6a: (Segmentation:26+ somites, RNA in situ); (Segmentation:20-25 somites, RNA in situ); 3 more
- ptpn12: (Hatching:Long-pec, RNA in situ); (Pharyngula:High-pec, RNA in situ)
- amotl2a: (Pharyngula:High-pec, RNA in situ); (Pharyngula:Prim-25, RNA in situ); 3 more
- st3gal5: (Segmentation:1-4 somites, RNA in situ) PMID:16636105; (Pharyngula:Prim-5, RNA in situ) PMID:16636105; 1 more
- kcnq2a: (Larval:Days 7-13, RNA in situ) PMID:21692188; (Larval:Protruding-mouth, RNA in situ) PMID:21692188; 1 more
- slit2: (Hatching:Long-pec, RNA in situ) PMID:23226307; (Hatching:Long-pec, RNA in situ) PMID:17267551
- smc1a: (Segmentation:20-25 somites, RNA in situ) PMID:26206533; (Pharyngula:Prim-5, RNA in situ) PMID:26206533
- pah: (Segmentation:14-19 somites, RNA in situ) PMID:15520368; (Pharyngula:Prim-5, RNA in situ) PMID:15520368
- plaa: (Segmentation:20-25 somites, RNA in situ); (Pharyngula:High-pec, RNA in situ); 5 more
- tfdp1b: (Pharyngula:Prim-15, RNA in situ); (Pharyngula:Prim-25, RNA in situ); 2 more
- hoxb7a: (Segmentation:10-13 somites, RNA in situ) PMID:13679919
- lama5: (Segmentation:14-19 somites, RNA in situ)
- pth1a (parathyroid hormone 1a): (Hatching:Long-pec, RNA in situ) PMID:15539562; (Larval:Day 4, RNA in situ) PMID:15539562
- snap25a: (Hatching:Long-pec, RNA in situ); (Larval:Protruding-mouth, RNA in situ)
- thraa: (Pharyngula:Prim-5, RNA in situ) PMID:26802880
- ift80: (Larval:Protruding-mouth, RNA in situ) PMID:20207966; (Pharyngula:Prim-5, RNA in situ) PMID:20207966; 1 more
- selenon: (Segmentation:14-19 somites, RNA in situ)
- im:7158514: (Segmentation:26+ somites, RNA in situ); (Pharyngula:Prim-15, RNA in situ); 3 more
- neo1a: (Segmentation:20-25 somites, RNA in situ); (Hatching:Long-pec, RNA in situ); 5 more

Identifier: ZFA:0000012
Synonyms: cns
Parent terms: is a anatomical entity; is a nervous system
Child terms with annotated genes: brain (6084); floor plate (320); spinal cord (1548); ventricular system (553); neuromere (527); grey matter (3); white matter (212); brainstem (940); neuraxis flexure (1); roof plate (26)
